Disease: myelitis
Species: Homo sapiens
Database: Alliance of Genome Resources disease annotations
Description: A spinal cord disease that is characterized by inflammation of the white matter or gray matter of the spinal cord.
Identifier: DOID:322
Synonyms: Infectious Myelitis; inflammatory myelopathies; Inflammatory Myelopathy; Myelitides; Spinal Cord Inflammation; Spinal Cord Inflammations
Parent terms: is a spinal cord disease; is a Central Nervous System Infections; is a Inflammation
Child terms with annotated genes: transverse myelitis (15); HTLV-1-associated myelopathy/tropical spastic paraparesis (14)
Evidence codes: IAGP association of genotype and phenotype

Associated genes (1):
- HLA-DPB1 (major histocompatibility complex, class II, DP beta 1): implicated, IAGP PMID:22884298

Further genes annotated to more specific terms (27):
AQP4, C3, CD59, CHI3L1, CHIA, CHIT1, CTLA4, CXCL8, FOXP3, HLA-DQB1, HLA-DRB1, HNRNPA1, IFNL1, IL21, IL27, IL32, IL6, KLRK1, MMP2, MMP9, MOG, NEFH, NEFL, NFKB1, S100B,
TNFRSF18, ZEB1
